Signature: Leukemia_Park07_20genes
Species: Homo sapiens
Database: GeneSigDB
Description: Table II. Down-regulated genes in the GPG cell lines.
Tissue: Leukemia
Study organism: Human
Platform: Custom cDNA Array
Source paper: PMID 17982622, Table21

Genes (11):
- ATAD2 (ATPase family AAA domain containing 2)
- GLO1 (glyoxalase I)
- IFT122 (intraflagellar transport 122)
- IL32 (interleukin 32)
- LYPLA1 (lysophospholipase 1)
- RAD21 (RAD21 cohesin complex component)
- SDCBP (syndecan binding protein)
- SNUPN (snurportin 1)
- UBE2V2 (ubiquitin conjugating enzyme E2 V2)
- VDAC3 (voltage dependent anion channel 3)
- XRN2 (5'-3' exoribonuclease 2)
